GO term: defense response to other organism
Species: Sus scrofa
Database: Gene Ontology annotations
Description: Reactions triggered in response to the presence of another organism that act to protect the cell or organism from damage caused by that organism.
Identifier: GO:0098542
Parent terms: is a defense response; is a response to other organism
Child terms with annotated genes: defense response to protozoan (11); xenophagy (2); defense response to symbiont (442)
Aspect: biological process
Further genes annotated only to more specific terms: 448
Evidence codes: IEA electronic annotation

Genes annotated directly (2):
- LYST (lysosomal trafficking regulator): involved in, IEA
- IRF8 (interferon regulatory factor 8): involved in, IEA
